GO term: isocitrate dehydrogenase complex (NAD+)
Species: Rattus norvegicus
Database: Gene Ontology annotations
Description: Complex that possesses isocitrate dehydrogenase (NAD+) activity.
Identifier: GO:0045242
Parent terms: is a tricarboxylic acid cycle heteromeric enzyme complex; is a oxidoreductase complex
Aspect: cellular component
Evidence codes: ISO sequence orthology

Genes annotated directly (3):
- Idh3a (isocitrate dehydrogenase (NAD(+)) 3 catalytic subunit alpha): part of, ISO
- Idh3b (isocitrate dehydrogenase (NAD(+)) 3 non-catalytic subunit beta): part of, ISO
- Idh3g (isocitrate dehydrogenase (NAD(+)) 3 non-catalytic subunit gamma): part of, ISO
